Compound: PD181430
Species: Homo sapiens
Database: Probes & Drugs

Targets (16):
- GABRB3 (gamma-aminobutyric acid type A receptor subunit beta3): biochemical pActivity 6.29
- GABRA2 (gamma-aminobutyric acid type A receptor subunit alpha2): biochemical pActivity 6.29
- GABRG3 (gamma-aminobutyric acid type A receptor subunit gamma3): biochemical pActivity 6.29
- GABRA4 (gamma-aminobutyric acid type A receptor subunit alpha4): biochemical pActivity 6.29
- GABRB1 (gamma-aminobutyric acid type A receptor subunit beta1): biochemical pActivity 6.29
- GABRA1 (gamma-aminobutyric acid type A receptor subunit alpha1): biochemical pActivity 6.29
- GABRA5 (gamma-aminobutyric acid type A receptor subunit alpha5): biochemical pActivity 6.29
- GABRQ (gamma-aminobutyric acid type A receptor subunit theta): biochemical pActivity 6.29
- GABRE (gamma-aminobutyric acid type A receptor subunit epsilon): biochemical pActivity 6.29
- GABRA6 (gamma-aminobutyric acid type A receptor subunit alpha6): biochemical pActivity 6.29
- GABRG1 (gamma-aminobutyric acid type A receptor subunit gamma1): biochemical pActivity 6.29
- GABRP (gamma-aminobutyric acid type A receptor subunit pi): biochemical pActivity 6.29
- GABRB2 (gamma-aminobutyric acid type A receptor subunit beta2): biochemical pActivity 6.29
- GABRG2 (gamma-aminobutyric acid type A receptor subunit gamma2): biochemical pActivity 6.29
- GABRA3 (gamma-aminobutyric acid type A receptor subunit alpha3): biochemical pActivity 6.29
- GABRD (gamma-aminobutyric acid type A receptor subunit delta): biochemical pActivity 6.29
